Organism: Bos taurus
Source: Gene Ontology annotations
Aspect: cellular component
Evidence codes: IEA electronic annotation

Genes annotated directly: part of, IEA (4):
DAD1, OST4, STT3A, TMEM258

GO term: oligosaccharyltransferase complex A
An oligosaccharyltransferase complex that contains STT3A as the catalytic subunit.
Identifier: GO:0160226
Synonyms: OST-A
Parent terms: is a oligosaccharyltransferase complex
